sleeping sickness
Drosophila melanogaster, Alliance of Genome Resources disease annotations

A trypanosomiasis that results from infection by Trypanosoma brucei and gambiense, which is transmitted by the bite of an infected tsetse fly (Glossina spp). The symptoms include fever, headache, joint pain, itching, confusion, sensory disturbances, poor coordination and sleep disturbances.

Identifier: DOID:10112
Synonyms: African sleeping sickness; African trypanosomiasis; human African trypanosomiasis; Nagana
Parent terms: is a trypanosomiasis
Evidence codes: IEA electronic annotation

Associated genes (3):
- Nos (Nitric oxide synthase): marker via orthology, IEA based on Nos2 (Rno)
- PIG-B (Phosphatidylinositol glycan anchor biosynthesis class B): implicated via orthology, IEA based on GPI10 (Sce)
- kay (kayak): marker via orthology, IEA based on Fos (Rno)
